Paracetamol
Homo sapiens, Enrichr library MAGMA Drugs and Diseases

Set type: genes mapped to variants associated with a trait
Resource: https://github.com/nybell/drugsets/tree/main/DATA/GENESETS

Genes (38):
HTR4 SULT1A4 TRPV1 UGT2B15 UGT1A9 FAAH CYP2A6 HLA-DQB1 MARK2 HSPA8 BRD2 CYP2E1 PLCG1 SULT1A3 CYP2C19 PLA2G4A PTGS2 SULT2A1 CYP7B1 TNFRSF11A OPRM1 CDK2 CYP2D6 SULT1E1 CYP2C9
CDKN1A NPIPB8 NQO1 CYP3A4 IL2 MT2A CYP1A2 UGT1A6 CXCL8 SULT1A1 UGT1A4 CCND1 PTGS1
